Organism: Rattus norvegicus
Source: Alliance of Genome Resources disease annotations
Evidence codes: IEA electronic annotation; IEP expression pattern

Associated genes (69):
- Vegfa (vascular endothelial growth factor A): marker via orthology, IEA based on VEGFA (Hsa)
- Nos2 (nitric oxide synthase 2): implicated via orthology, IEA based on NOS2 (Hsa)
- Cxcr4 (C-X-C motif chemokine receptor 4): marker via orthology, IEA based on CXCR4 (Hsa)
- Snrpg (small nuclear ribonucleoprotein polypeptide G): marker via orthology, IEA based on SNRPG (Hsa)
- Cr2 (complement C3d receptor 2): implicated via orthology, IEA based on CR2 (Hsa)
- Src (SRC proto-oncogene, non-receptor tyrosine kinase): marker via orthology, IEA based on SRC (Hsa)
- Map2k4 (mitogen activated protein kinase kinase 4): implicated via orthology, IEA based on MAP2K4 (Hsa)
- Tnfaip3 (TNF alpha induced protein 3): marker via orthology, IEA based on TNFAIP3 (Hsa)
- Fosl2 (FOS like 2, AP-1 transcription factor subunit): marker via orthology, IEA based on FOSL2 (Hsa)
- Snrpe (small nuclear ribonucleoprotein polypeptide E): marker via orthology, IEA based on SNRPE (Hsa)
- Mir222 (microRNA 222): marker via orthology, IEA based on MIR222 (Hsa)
- Xpc (XPC complex subunit, DNA damage recognition and repair factor): implicated via orthology, IEA based on XPC (Hsa)
- Kdm3a (lysine demethylase 3A): marker via orthology, IEA based on KDM3A (Hsa)
- Arid1a (AT-rich interaction domain 1A): marker via orthology, IEA based on ARID1A (Hsa)
- Xrcc1 (X-ray repair cross complementing 1): implicated via orthology, IEA based on XRCC1 (Hsa)
- Fgfr4 (fibroblast growth factor receptor 4): marker via orthology, IEA based on FGFR4 (Hsa)
- Grin2a (glutamate ionotropic receptor NMDA type subunit 2A): marker via orthology, IEA based on GRIN2A (Hsa)
- Cd163 (CD163 molecule): marker via orthology, IEA based on CD163 (Hsa)
- Gpx1 (glutathione peroxidase 1): implicated via orthology, IEA based on GPX1 (Hsa)
- Trpa1 (transient receptor potential cation channel, subfamily A, member 1): marker via orthology, IEA based on TRPA1 (Hsa)
- Mill1 (MHC I like leukocyte 1): implicated via orthology, IEA based on MICA (Hsa)
- Ddr2 (discoidin domain receptor tyrosine kinase 2): marker via orthology, IEA based on DDR2 (Hsa)
- Snrpd1 (small nuclear ribonucleoprotein D1 polypeptide): marker via orthology, IEA based on SNRPD1 (Hsa)
- Mir31 (microRNA 31): marker via orthology, IEA based on MIR31 (Hsa) | implicated via orthology, IEA based on MIR31 (Hsa)
- Ccnd2 (cyclin D2): marker via orthology, IEA based on CCND2 (Hsa)
- Cyp2e1 (cytochrome P450, family 2, subfamily e, polypeptide 1): implicated via orthology, IEA based on CYP2E1 (Hsa)
- Ppia (peptidylprolyl isomerase A): marker via orthology, IEA based on PPIA (Hsa)
- Mir423 (microRNA 423): marker via orthology, IEA based on MIR423 (Hsa)
- Gstm2 (glutathione S-transferase mu 2): marker via orthology, IEA based on GSTM1 (Hsa)
- Kdr (kinase insert domain receptor): marker via orthology, IEA based on KDR (Hsa)
- Ezh2 (enhancer of zeste 2 polycomb repressive complex 2 subunit): marker via orthology, IEA based on EZH2 (Hsa)
- Mir154 (microRNA 154): marker via orthology, IEA based on MIR154 (Hsa)
- Nos3 (nitric oxide synthase 3): implicated via orthology, IEA based on NOS3 (Hsa)
- Spen (spen family transcriptional repressor): marker via orthology, IEA based on SPEN (Hsa)
- Gstm1 (glutathione S-transferase mu 1): marker via orthology, IEA based on GSTM1 (Hsa)
- Brca1 (BRCA1, DNA repair associated): implicated via orthology, IEA based on BRCA1 (Hsa)
- Atm (ATM serine/threonine kinase): marker via orthology, IEA based on ATM (Hsa)
- Kmt2c (lysine methyltransferase 2C): marker via orthology, IEA based on KMT2C (Hsa)
- Ppial4d (peptidylprolyl isomerase A (cyclophilin A)-like 4D): marker via orthology, IEA based on PPIA (Hsa)
- Snrpf (small nuclear ribonucleoprotein polypeptide F): marker via orthology, IEA based on SNRPF (Hsa)
- Mst1r (macrophage stimulating 1 receptor): implicated via orthology, IEA based on MST1R (Hsa)
- Rad52 (RAD52 DNA repair protein): marker via orthology, IEA based on RAD52 (Hsa)
- Calr (calreticulin): marker via orthology, IEA based on CALR (Hsa)
- Flt1 (Fms related receptor tyrosine kinase 1): marker via orthology, IEA based on FLT1 (Hsa)
- Efnb2 (ephrin B2): marker via orthology, IEA based on EFNB2 (Hsa)
- LOC100911252 (peptidyl-prolyl cis-trans isomerase A-like): marker via orthology, IEA based on PPIA (Hsa)
- Clptm1l (CLPTM1-like): marker via orthology, IEA based on CLPTM1L (Hsa) | implicated via orthology, IEA based on CLPTM1L (Hsa)
- Mapk14 (mitogen activated protein kinase 14): implicated via orthology, IEA based on MAPK14 (Hsa)
- Tp53 (tumor protein p53): implicated via orthology, IEA based on TP53 (Hsa)
- Erbb3 (erb-b2 receptor tyrosine kinase 3): marker via orthology, IEA based on ERBB3 (Hsa)
- Mir132 (microRNA 132): implicated via orthology, IEA based on MIR132 (Hsa)
- Bcl2 (BCL2, apoptosis regulator): marker via orthology, IEA based on BCL2 (Hsa)
- Tet2 (tet methylcytosine dioxygenase 2): implicated via orthology, IEA based on TET2 (Hsa)
- Jak2 (Janus kinase 2): marker via orthology, IEA based on JAK2 (Hsa)
- Atr (ATR checkpoint kinase): marker via orthology, IEA based on ATR (Hsa)
- Snrpepl2 (small nuclear ribonucleoprotein polypeptide E like 2): marker via orthology, IEA based on SNRPE (Hsa)
- Fubp1 (far upstream element binding protein 1): marker via orthology, IEA based on FUBP1 (Hsa)
- Csf1r (colony stimulating factor 1 receptor): implicated via orthology, IEA based on CSF1R (Hsa)
- Muc5b (mucin 5B, oligomeric mucus/gel-forming): marker, IEP PMID:19068094
- Snrpel1 (small nuclear ribonucleoprotein polypeptide E like 1): marker via orthology, IEA based on SNRPE (Hsa)
- Tert (telomerase reverse transcriptase): marker via orthology, IEA based on TERT (Hsa)
- Rac1 (Rac family small GTPase 1): marker via orthology, IEA based on RAC1 (Hsa)
- Chrna5 (cholinergic receptor nicotinic alpha 5 subunit): implicated via orthology, IEA based on CHRNA5 (Hsa)
- LOC120100604 (small nuclear ribonucleoprotein G-like): marker via orthology, IEA based on SNRPG (Hsa)
- Stat3 (signal transducer and activator of transcription 3): marker via orthology, IEA based on STAT3 (Hsa)
- Wrap53 (WD repeat containing, antisense to TP53): marker via orthology, IEA based on WRAP53 (Hsa)
- Dab2ip (DAB2 interacting protein): marker via orthology, IEA based on DAB2IP (Hsa)
- Mir196a2 (microRNA 196a-2): implicated via orthology, IEA based on MIR196A2 (Hsa)
- Snrpgl1 (small nuclear ribonucleoprotein polypeptide G like 1): marker via orthology, IEA based on SNRPG (Hsa)

Disease: nasopharynx carcinoma
A pharynx cancer that is located in the nasopharynx, the uppermost region of the pharynx or throat, where the nasal passages and auditory tubes join the remainder of the upper respiratory tract.
Identifier: DOID:9261
Synonyms: cancer of nasopharynx; cancer of the nasopharynx; malignant nasopharyngeal tumor; malignant neoplasm of nasopharynx; nasopharyngeal cancer; nasopharyngeal cancers
Parent terms: is a respiratory system cancer; is a pharynx cancer; is a carcinoma; is a Nasopharyngeal Neoplasms
